Organism: Mus musculus
Source: miEAA, GO Annotations indirect mature

microRNAs (4):
mmu-miR-188-5p, mmu-miR-3968, mmu-miR-448-5p, mmu-miR-694

microRNA set: phenanthrene 9,10-monooxygenase activity (GO:0018636)
